# TBX2 (T-box transcription factor 2) (part 1 of 2)

Organism: Homo sapiens
Source: TFLink, small- and large-scale evidence

Targets (5327):
ATP8B2, FBRSL1, RRAS, GLTP, JPH4, PCMTD2, FTO, THEM4, TFAP2B, SSBP3, DCAF17, SRSF7, MYO1D, CFDP1, FAM234A, ZNF76, ZNF746, DOCK5, HSPE1-MOB4, JRK, TMEM41B, NUB1, KRT7, HMG20B, STAMBP,
DHRS12, PDCD2, PAQR5, LCP1, CPOX, MAPK10, COPRS, AIFM1, CIB2, IGF2BP3, EYS, RAB27A, ZNF286B, GAS2L3, VSIG10, MAD2L1BP, ALKBH6, SIPA1L3, BLOC1S1, ATP1A3, GNAI1, ZNF527, QKI, ABLIM1, DTX4,
PAFAH2, REXO1, PRKAG1, GET4, IRAK4, EMG1, ARMC12, DPY19L3, BTBD17, ATIC, FPGS, TARS2, PDE6B, HDIP1, PPM1F, SLC38A12, ENKD1, JARID2, DOT1L, PLEKHA2, KMT5C, TPRG1L, LTA4H, INTS1, DEF6,
SEPTIN11, RFX7, DAB2IP, STRIP1, STRBP, EML5, EHD3, UGT8, TMEM201, NADK2, GATA2, KDM4C, SCN9A, ABTB1, LPP, FH, PDE4A, WDR12, ELP2, SHF, ANKRD13A, RNF126, CRACD, CMKLR1, DOP1A,
ZNF414, DMPK, G6PC3, BRD8, PYROXD2, RHOC, OGG1, MRPS16, LRRC75B, CCT4, ATXN10, HSPB8, AKR1A1, RAI1, SPAG9, ZSWIM9, MIF4GD, SLC17A2, NAMPT, CCDC146, SLC68A1, ZNF891, ZNF180, SLC4A8, ARL8B,
PSD3, MCRIP2, ZNF749, TTC16, RANBP2, CMTM8, STRAP, IL17D, NUP93, TMEM134, ARK2N, BTAF1, MYO7A, KCND1, CCDC169, PTGER1, RAB40B, NOD1, LAMA5, TMEM186, SLC6A12, GTSE1, MCOLN1, MTR, WDR53,
GNG2, IPO11, UBE2D2, TLK1, LMTK2, LMNA, LIMK2, MLYCD, CIRBP, SRP72, NRXN1, TRPV2, AMZ1, PALLD, HRK, PIP4P2, PIK3R2, PLCB3, MPHOSPH9, AUNIP, ICMT, SLC27A3, MTCH1, SCN3B, SERTAD4,
DNAJC1, RPL13, CLTA, LBHD1, RTN4R, PLCD1, DRC9, TAP1, PARP4, HUS1, CST9, PIK3IP1, MRFAP1L1, MAP3K10, BBS12, PRAF2, ITPR1, GLUD1, CTNNA2, TLL1, LARP1B, DYNC1I2, TIMCC, CENPO, KARS1,
C1QBP, MSRB1, PKDCC, GUK1, PIAS2, GFM2, DIMT1, EPS8, JAK2, MRPL28, CHST10, ATG14, CDK10, PGM2L1, EEF1AKMT1, PLEKHO2, TMEM42, H4C1, KBTBD7, ZNF524, FAM162A, NME2, TTC19, KIF15, CD200R1,
SF3A2, LPCAT1, AAR2, NME1, CTTN, FRS2, RBM42, HIVEP3, TMEM126B, CLP1, GTF2E2, EPHX1, NAPB, PXYLP1, KCTD11, NUP153, BCL9L, IL19, RNFT2, THAP5, ULK4, EML4, MZF1, ADAMTS12, CIAO2A,
TBXAS1, DELE1, RPS29, MAN2A1, DET1, SMAD1, ADARB1, NOG, KCNC4, MORN1, GPSM3, AP2M1, PAM, IBTK, RCOR2, PRKDC, TTC21A, USP33, CCDC43, IGSF3, DEPP1, DMGDH, FBXO31, SFXN4, CDCA3,
DR1, ALG1, GORASP2, TET3, PPP1R12B, ABR, ADAMTS3, ZC4H2, CBX2, ELP5, CENPBD1P, TRAV13-2, ARL10, GRN, ARGLU1, VPS4A, RFC4, FNTA, ASF1B, CHIC2, MRPL11, RNF168, ZMYM6, UCHL3, NPFF,
EHBP1, PUS7L, GALNT2, MAK16, CEP20, LRRC2, LDAH, ATP2A2, ISL2, SNAI1, MMP17, PICALM, AVPI1, GORASP1, MICB, AKAP5, LRATD1, ADAT3, FOXK2, RLIG1, ZNF134, DPF2, P2RY2, SLC24A1, MARCHF7,
USP1, ATP6V1G2, C11orf21, SKA2, PHKB, EAF2, ZCRB1, WDR35, PPHLN1, SAE1, WASHC3, ATF3, TUBB2A, SMG6, ACAD10, CBX1, GHRHR, MSH2, HOATZ, MIS18BP1, NKAIN1, RGS5, HTR7, KDM7A, LUC7L2,
UBAP2L, CENPT, ESCO2, FBXO45, FNBP4, DACT3, LARP7, CAB39, SETMAR, GSTCD, CLCNKB, UBXN8, ANGPTL6, CCNY, ING2, PCLO, ANKRD39, DMWD, ZNF410, ADAM15, BHLHA15, MAP3K9, SH3RF1, EIF4G3, CDPF1,
DCUN1D4, SLCO4C1, SMIM8, MRPL4, BMP7, HEBP2, PRR3, BCL9, TOMM5, PEX26, MTHFR, RINL, KANSL1, ZNF513, BCL7C, PHF10, TIMMDC1, PCSK7, CAPZA1, PAPOLA, SETDB2, PHOX2A, DDX46, CCDC77, ZNF226,
ATP6V0A1, PPFIA4, GTPBP2, RNF130, SNAPC1, IFT25, IGSF9, KDM4D, ANKDD1B, SYT6, ENC1, ARPIN-AP3S2, GOLM2, GGT5, IFT122, ZCWPW2, VEGFB, MYL4, MAN2B1, NUP133, NR1D2, PYY, ZNF567, COQ7, CRKL,
MAPK8IP3, NAXD, ATP2A3, GNA11, LGMN, SMAD5, RSRP1, MYLK3, CERS6, DOK1, PCMTD1, NAGLU, THTPA, SLC36A1, KIFBP, CSRP2, CDC20B, H2AC6, ZNF879, WDR77, SEMA5B, TEAD1, CDK12, TCF12, C3orf18,
MFN1, RSBN1, SNX5, UBR5, MYOM2, PDCD7, MGAT4C, P4HTM, ISCU, LRRC8C, RPS17, ELF2, IFT52, LACC1, HMBOX1, FDXR, PPP1CC, SCO1, CHRNA4, ATP6V0E2, POPDC3, HEXIM2, CYP24A1, DOHH, OSBPL9,
ADGRL2, DNTTIP1, KIF3B, ADORA2A, TSPAN13, ZBTB7A, EIF2B4, SUGT1, DNAJA2, SKP1, REEP6, RBFOX1, TNFAIP2, SOCS4, UBTF, DNAJC18, ESYT3, CCDC34, PPP2R1B, ZNF133, FAM228B, ASB1, PIN1, ELOVL6, GLS,
KAT2B, WNT16, GIPC1, ZNF14, ALAS1, CHST11, HEMK2, SLC25A36, GGT1, RERGL, ZNF425, GPNMB, CEMP1, INPP5A, VPS37B, ATP4B, NDUFS6, SYNPO, PHTF2, SEMA3C, CHML, HAPSTR1, PIF1, KLHL8, MAVS,
SEMA6C, UPP1, NF2, PPM1D, ABCA2, MAP4, CLCN3, PA2G4, ANKMY2, MAP2K2, PNKD, DNAJB2, LRIT2, PKD2L2, TRAJ32, CCDC124, FADS2, EXD3, RUNX1T1, EIF4A2, ZNF503, ZDHHC17, MACROD1, TARBP2, KAZN,
LZTR1, GATAD1, POLD3, COXFA4L3, ORAI3, SLC33A1, TTPAL, BUB3, DCUN1D2, SYNJ1, TMEM250, EIF2B3, ZNF644, EEFSEC, ZNF3, SYNGR2, PLEKHM3, SZRD1, SOHLH2, KCNH1, SPEF1, USP40, IKBKG, CCNL2, TTLL13,
C21orf91, DIPK2A, ABCF3, EVI5, MRPL3, CAT, F7, VIPR1, ETFA, MXRA8, PHAX, SCARB2, DUSP6, RTL9, DHTKD1, APC2, SIAH2, KIAA0319, RB1, THAP6, RANGAP1, ABLIM2, KLF3, UNC5A, TMEM41A,
CNOT7, VWA5B1, PM20D1, CCSAP, C5orf63, ICE1, RNF141, LRCH3, H2BC15, MATCAP1, SMAD2, PHLDB1, HMOX1, FAM185A, NR2F2, STMN2, RSRC1, TRMT9B, PHC1, DDX18, STAT1, MYORG, TPRA1, ACSS3, TECPR2,
TRAIP, UNC45A, AFF1, RSPRY1, KHDC4, RPL36, FANCA, ARMCX6, ZFAND4, PTP4A3, PPARA, GAREM1, THSD7A, GEM, SIGMAR1, PHF3, SESN2, TLCD3B, RGS20, SRFBP1, POLR3GL, HDAC1, GEMIN5, MRPL24, EPHB2,
TTBK1, DSCC1, QDPR, UBE2F, NIPSNAP2, THEM6, ERCC5, GFUS, SUSD1, USP7, NUDT11, CNTFR, CDC37, SNAPC5, ZSWIM4, PITPNA, PCYOX1, TRAK2, RALGAPB, HIRA, ARHGEF3, DNAJB5, PURB, COLEC11, PACRG,
FOSB, ZDHHC4, JADE1, RHBDF1, POLDIP3, ZNF584, GGCT, SRRM3, UBA2, TADA2B, DLL1, USP47, FDXACB1, METRN, ID1, ADPRS, CIAO3, ZNF605, KIF1B, LASP1, CNTLN, RO60, NLRC5, UBA52, YIPF5,
AUTS2, SUMO3, CCNG2, DPY30, SKI, WDFY1, ARHGEF10L, NCOA5, TMEM115, SSBP1, RAB11A, DEPDC5, ELANE, IGHMBP2, TAF13, RAB37, CDC42BPA, FADD, MRAS, RTL10, SH3GL1, PACC1, PIERCE2, ZNF593, ZSCAN20,
POLR3C, RPE, FAM120B, FBLIM1, LSM10, GORAB, CHLSN, WDR47, SLN, SHROOM1, DGKG, RPP25L, CABLES2, MYL5, ATF7IP, SNX9, PRDX5, ZFYVE28, MPC2, CCDC50, SHLD2, TTC7A, NUP107, EARS2, GGA1,
LIMK1, CRYBG3, RPIA, ZFYVE27, EIF4E2, DRGX, MICAL3, TMEM72, STARD4, MECOM, NOLC1, RABGEF1, RAP2A, IQCE, PRG2, LGSN, ABHD14A-ACY1, PDK2, EIF3G, SPHK2, VCF2, ATP6V0D1, CNN3, ZBTB25, OGA,
FBXL3, GREB1L, BLOC1S2, UBE2V1, SOX11, SLC6A6, TEDC1, CATSPERG, APBB3, UQCRQ, KRT8, RBFOX3, MND1, PRMT3, PTAR1, UBE2Q1, ZSWIM1, H2BC5, STX16, MRGBP, DSC2, PPP6R1, BTLA, BOC, BRD4,
PPIP5K2, DOK4, CRISPLD1, FIGN, PPP1R3C, ARL5B, NME9, MPHOSPH6, HOXD8, MRI1, PPP6C, TPM1, HOXD13, ZBTB42, PUM1, GTF2H4, EZH2, PRKCZ, KIFC2, YTHDF3, C5orf15, THY1, MEST, MOB4, KCNC1,
WDR89, CDK5R2, PCSK2, ZNF487, TERF2IP, HSD17B12, OXR1, TLCD1, ZNF337, APH1B, OSCP1, FYTTD1, CARS2, POLR1F, JMJD6, AGO1, MVB12A, DUSP5, VWA3A, RBMXL1, ZNF862, PCSK4, RPL36AL, SUSD3, MUC1,
GVQW3, CAMTA2, CADM2, PROS1, VPS29, C8orf76, HSD17B1, TANK, DDX17, FZD5, CMKLR2, GPR137, ARID3A, SCRIB, CHCT1, AEBP2, ZNF251, EMILIN1, ADAMTSL2, EDNRB, EXOSC9, ETV1, MLX, LRRC20, CD164,
ZBTB45, HIBCH, RNF220, RNGTT, ZGPAT, CD2BP2, EIF4ENIF1, MDK, LARS2, DKK3, TMEM14C, PNPLA6, POLK, COX14, METTL8, RADIL, MYCBP2, CHAC2, WDR20, BBOF1, PEX3, SQSTM1, PTPRK, OTUD6B, PARL,
HNRNPM, PLEKHG5, BACH2, PAFAH1B1, IL13, LUZP2, CGB2, RBBP7, SRRT, RAC2, ZBTB7C, MFAP1, RPS18, MANF, MASP2, CLASP1, LUZP1, PPCS, ARFGEF2, RTEL1, NCOA3, TRIM62, CPNE8, NDUFA11, NFE2L2,
PDXDC1, PPM1A, ZNF781, CDK6, SETD5, SPRY2, SCYL2, TMEM160, SMIM29, CNTD1, SYT7, JPT1, AP1B1, OTUD7B, PPP1R16A, TTC39A, PIH1D1, RHCE, API5, DLC1, RHBDL3, C1QL1, STX12, KCTD5, ANGPT2,
EFNB2, RAB11FIP1, ZNF583, ZSCAN12, GSTP1, KLF10, APBA2, CALCOCO1, ZNF222, HBS1L, ZEB2, SLC25A39, SSTR2, TG, RBM15, TUBA1A, EFR3B, TRIR, HYI, TNFAIP1, TSSC4, KIDINS220, PPIG, SCHIP1, SLC25A38,
NANP, LRFN3, DPF1, SLC38A2, TMEM139, ELL3, DPCD, SLC12A7, KANTR, PPIL6, GTF3C6, CSRP1, HTR3B, RPS6KA2, CEP290, GABRB3, SLIT1, MSI1, DPP8, CACNB3, AFTPH, SEC31A, CALCA, RTN3, NME7,
NOX4, IRAK1BP1, SHQ1, CLINT1, MCU, TRADD, NCKIPSD, MED11, PSMD7, RAB6A, ALDH16A1, SERPINI1, EPC1, RP1L1, ZNF232, BTBD9, ENAH, ADD3, C6orf47, BRCC3, TRAM2, GLRX3, MIEF2, ZNF92, IFT54,
S100A16, SRP68, CSGALNACT2, PRDX1, MAP4K3, IGSF9B, TOMM6, ZNF579, SNIP1, FNIP2, DRC8, ANKMY1, MED1, PANX1, VARS1, STK24, MELK, TMEM205, ZFHX4, ATAD3B, TRIB3, DHCR7, UCK2, GFRA3, EXOC4,
CHRNB4, TACC2, C11orf96, DUSP16, EFHD2, PLD3, PHOSPHO2, CLCN4, SDK2, TEKT2, CFAP251, PARP1, DNAJC30, CNP, C1orf216, EFHB, VPS13A, RNF19B, TEX9, FBXO11, CDK4, ZFP28, DIPK1B, PPFIA2, SLA,
RAC1, DPP6, RPS19BP1, CHMP5, TMEM260, RBBP9, CREB3, LYPD6B, GAA, GNA13, ACACB, PER2, NAP1L1, SFI1, PER1, TUBB4B, BRMS1L, FGGY, RERE, ALPK2, TSNAXIP1, TSPYL4, CDK2AP1, HIVEP1, VPS33B,
ZNF717, SERGEF, GOLIM4, FBXO25, CDK13, CPAP, ATG10, PEX10, PSME3, SVIP, RHPN2, PPM1L, ZCCHC24, LLGL2, KIF11, DHRS2, RFX2, VCPIP1, CYB5R4, CD55, NPTXR, PABPN1, NUP205, SULT2B1, PTRH1,
KHK, TM7SF2, UQCC2, MRPS17, ZNF217, ZSCAN30, RARA, AUP1, SNAP47, JAKMIP1, PRRT4, SIK2, KLHL12, EML3, SFXN2, ACSL3, HSF1, MTMR12, RGS8, TMEM63A, PIGN, RPGRIP1L, RFC5, BANF1, PDIA3,
QTGAL, GNA12, CARD19, PRPF31, POLM, FLYWCH1, CFAP184, TRIM24, ASB6, TEX264, TPMT, CCDC7, SUGP1, TMEM92, WNK1, ATP5MK, ACAA2, JMJD1C, CXXC5, ASNSD1, SP3, HSPB6, GALNT13, ST8SIA2, ATP5MF,
OSBPL2, WWP2, RSAD1, GFOD2, GLCE, PLIN5, PIK3R4, NFKB2, RPA3, ANKRD23, LMNB2, HROB, ACO1, TLN1, CEP83, WASF1, CEP55, FKBP3, SNX18, NAA25, SDF4, ARSA, MTRES1, GYS1, EXOC3L1,
NHP2, FABP5, KAT6B, LRRC17, KDM2B, ABHD1, ZBED4, DYRK3, ARL6IP5, CIBAR1, SSH1, EDC4, MAP2K3, S100A2, C12orf43, MRO, MED13L, TOB2, GINS4, PSPH, TMEM192, BRD3OS, SP4, ATP13A3, SLC38A7,
TBCC, ZNF235, PRR5-ARHGAP8, DEPDC1B, ZNF563, UGGT2, C3orf38, CCNB3, PCBD2, TMT1A, POLD1, NR1H2, HPCAL4, SYN2, AKR7A2, PRSS56, KCNQ1, SEC16A, LOXHD1, DCTD, ABTB2, CFL1, CCDC149, LRBA, CAAP1,
MAPKAPK3, NCOA7, LRP6, SNX19, HMCES, IFT140, AKTIP, C1orf56, ZGRF1, PRKAB1, SEC14L1, AMN1, HNRNPUL2-BSCL2, G3BP2, ARID1A, AHCTF1, C4orf36, GRHL3, C4orf33, ATP13A1, CFAP210, PHF6, SAMD11, RPSA, SNX14,
MYO1B, ACAD8, HLF, DCUN1D5, EIF3J, PTPRN, TMEM121, TRMT10C, METTL15, COLQ, FITM2, C10orf90, KCTD3, LSM5, ZNRF2, POLR2J3, BRPF3, CABIN1, TMEM105, DNAI1, CFAP161, SHC1, GMEB2, WBP2NL, DCUN1D1,
ARHGEF1, CCDC28A, CDK5RAP1, PYGO1, RBM28, SSR4, GMPPA, MYO9A, KRT9, XRCC3, ALG3, GPANK1, KLHL24, ELAVL1, MT2A, FAM120AOS, SDE2, EFNA1, TPD52L2, MEIOC, AP5S1, FAAP24, RAD51D, TCAF1, CSTF1,
PHTF1, KIF3A, FBXL19, PRKAG2, ANGEL1, FAM131A, GATB, OST4, PIK3R1, ZNF132, HM13, MATR3, TYSND1, ZNF576, IPO13, CNGA4, UBQLN4, CKS2, GSE1, TUBE1, CHURC1, VPS35L, CFAP68, PROSER3, MTM1,
SPECC1L, FYCO1, MXI1, APOO, WDR46, AGRN, OPN3, SLC25A22, CACNA2D2, GADD45A, ODAD1, COMMD1, EIF1AX, NECTIN3, PKMYT1, PSME2, ACTN1, TSPAN14, PLCB1, RBFA, APLP1, RNF166, NCKAP1, ITFG1, FASTKD4,
PELI3, TMEM259, SS18L1, TTC17, ARHGEF19, ARMC9, NUFIP2, UTP18, RFT1, DENND6A, MAFG, KIFAP3, GPI, TTLL4, ARL3, SLC25A42, YME1L1, RAPGEF3, DHFR2, VCL, TAB3, FTH1, POLR2E, MYC, ZNF177,
RETREG3, STAC, AHNAK, RUVBL2, RNF213, ZNF32, SLC48A1, TBCB, NUP42, CSK, ST6GAL1, EBF3, EHD1, DCAF12, TLE4, SERTAD1, PTMA, TSNARE1, BOP1, GATAD2A, RAB5C, PARVG, APPL2, BMI1, CDK5,
ZNF446, LYPD5, SNCB, RHOB, TMED7, DLX4, RBCK1, INTS5, ARL17A, KRTCAP2, VSTM2A, HBEGF, ZNF275, ANKRD46, ABCF2, GABRG3, FIS1, ZNF333, CPLX2, ARFIP1, OSBPL11, DAZAP1, AP3M2, RPL18, SPNS2,
MYL6B, IFRD2, ERICH1, CEP295, ZNF268, FAAP20, FRYL, DUSP1, USP28, ATP13A2, TNS3, TSC2, BCAT1, ALDH1A2, SNX25, ASL, MTARC1, CPNE4, EMILIN3, BTBD2, CCDC102A, CDC14A, ARG2, RABIF, SLC27A4,
HDDC3, DDR1, AHCYL1, PIAS4, EFHC1, PEDS1-UBE2V1, KEAP1, CNKSR2, NDRG4, MCFD2, RPL35A, MAT2B, FAM163B, SAMD4B, BAK1, TRAF4, HADHB, KHDRBS1, UNC5B, LTBP4, LRCH1, ZNF445, EIF5A2, MTIF2, CPSF4,
FAM221B, EXO5, PDAP1, COX5A, EIF3E, GALK2, ARHGEF39, DNAJB11, ATP5MF-PTCD1, RFPL1, NPLOC4, PGAP6, UTP4, MGAT2, PLBD1, ZMIZ1, KDM3B, PLPP4, NUP58, RESF1, TSNAX-DISC1, MPND, ACTG1, RBBP6, RASGRP3,
HTR3A, COX19, NSMCE2, NUDT17, BANP, COPS2, RHPN1, PRDM8, ERMAP, ALKBH4, TM9SF2, SRC, CHERP, STXBP4, MARCHF3, COMMD6, PLCB2, PRPSAP2, RPL14, MYO15A, SLC41A1, PDE9A, ZSCAN23, NSUN4, GCLM,
DYNLT3, MLLT10, C3orf86P, PIK3CB, ZNF248, RALGAPA2, NCAM2, DNAJC16, HAT1, EP300, CSRNP1, TMEM216, TMEM106B, GTF2B, TRIOBP, NET1, PRICKLE4, MRPL38, IL11RA, CNST, DUSP10, DPP9, CCNT1, GADD45GIP1, NCBP1,
COG2, HACD3, SERINC4, EAPP, TRBV6-4, RELCH, RAB8B, ADAM23, ZFYVE21, PDCD5, PCDH7, BICDL1, ID2, ZNF160, ESCO1, CBLN2, MYT1L, SLC45A4, CNTROB, DKK2, CALM2, SLC35B3, KIF21A, CHMP6, NAA38,
CCT2, EIF4A3, POP1, PSKH2, TIPIN, TSPAN10, MEIG1, DDX52, TNFRSF13C, ENTREP2, TMEM200B, HPCA, PRR5, MLLT3, CCDC90B, CD300LG, MARK4, ARC, FILIP1L, TMTC1, PLEKHJ1, BSN, CYP46A1, CDADC1, REPIN1,
ITGB1, EED, DHX16, RSPH14, MSI2, BPHL, RIDA, PHF5A, NAT14, PGRMC2, SVOP, TKFC, CERKL, NFYC, PTTG1IP, LRRC71, P2RX6, BSCL2, MAN1B1, NAXE, RPS10-NUDT3, MOGS, LRP12, NAPG, EIF3H,
BCLAF1, ONECUT2, ASS1, THYN1, SEC14L5, MAGI2, AURKAIP1, USP39, CYB561D2, POFUT2, TMUB1, MCC, AIG1, HDAC2, CARD8, SERTAD3, ALG6, SLC33A2, TK2, GARS1, RUSC2, TUBG1, TRAJ27, INO80E, CSNK1D,
KDM4B, TRAPPC12, TIGD3, NFYB, ESPNL, TICRR, CORO2A, LUC7L, E2F2, PAQR8, INKA1, TP53, TMC6, GDF5, DPH7, GRK3, FAR2, EXOG, B4GALT4, NUP214, PPP4R3A, VPS54, DVL2, KDSR, LRIG1,
SRP14, CWC15, PEX1, VPS28, MRPL21, MAPK8, GDF9, MCMBP, MMP2, FOXRED1, HNRNPU, LYL1, NLE1, RBM34, VPS52, ADRA1B, NELFB, OSTM1, CAB39L, TBX3, ABHD14B, DYNLT1, DMD, ZNG1E, VKORC1,
BORCS8, CDKAL1, LRRFIP2, MINDY2, MDP1, KDELR1, TMEM33, FBF1, TMEM263, SIRT1, MYO5C, NHSL1, DLX6, NEDD8-MDP1, BICRAL, TMEM68, TTLL1, TCF4, TMEM150A, SPOCK1, WASHC2C, PSMD12, RNF112, UTRN, CCT3,
TUBGCP6, SLFNL1, ZNF496, DNAJC6, MSX1, PBRM1, MTMR14, LIN28B, C1orf185, PCGF6, ZNHIT2, MAPKBP1, ZNF599, WDHD1, LMNB1, DNAH10, TRMT11, FHIP2A, RECQL, DGUOK, BRWD1, RNF19A, ATN1, STXBP1, WDTC1,
DEFB130A, E2F4, FIBP, CANX, GPR37, LIX1L, ZKSCAN8, SEL1L, WNT5B, YIF1A, PPP1CB, HDAC11, STK4, BICD2, RCL1, ILF2, ATP6V1G2-DDX39B, RAD18, ACTB, FBXW9, CBX7, HACE1, USP9X, NOX5, FBXW5,
NAPA, TRAPPC2, SNAPIN, ANTKMT, STK17A, ENGASE, SLX4, GPN2, CIAPIN1, FASTKD5, RANBP1, CRHR1, PPP1R18, DDX41, EXT2, NECAP1, FNDC5, DRG1, H3-3A, TOB1, FAAP100, TMEM69, BFAR, COBLL1, LTV1,
CBFA2T2, ARPC2, C2orf81, KLF5, SNAPC4, G3BP1, TRMT112, MFSD11, IDH3G, HYAL4, CNTNAP4, TTLL11, BBIP1, BAIAP2, TIMM21, HADHA, GPLD1, ZNF783, RNF216, PKNOX1, MEF2B, KAT5, SIX5, RPA1, C1QTNF1,
USP36, C1orf53, ZC3H13, KPNA4, ZBTB6, CDC20, RAD23A, TMEM14A, ERVK3-1, WDR19, ATP6V1B1, OIP5, SDC4, PTK7, WASHC5, ORMDL3, SLC7A11, SPNS1, CAMK4, FAM174B, ELAVL4, DIS3L, ROGDI, EPHA10, PCTP,
DTNB, GABARAPL2, PIANP, ERLIN2, BNIP2, LYPLA1, ERGIC1, TLE1, ALKBH8, ULBP1, LPIN1, TRIM59, DIP2A, TGIF2, ADD1, YWHAZ, ANKRD37, RND3, ZNF174, CCDC28A-AS1, CTDSP1, SPEG, SYT11, WDR86, SEMA4F,
HEXB, TFB2M, SRF, TTF1, TMEM91, BKGD, RANBP10, FAM110A, CCDC150, CEBPG, OSBPL1A, HCN1, SFXN1, BZW2, CCNQ, STRIP2, CYRIB, TMEM65, PRDM11, EEF1A2, SLC25A51, GOLGA5, DLG2, ERI2, MAP6,
TSGA10, SDHD, JUP, PGAP1, ECE1, PRPF39, SLC12A2, PCDHAC2, ATAD3A, JUNB, TMPRSS6, CSTF3, ZBTB48, ZFR, GFAP, PSME3IP1, MIEF1, FHIP1B, TRAJ20, CCDC30, LIG3, CPT2, ZBTB5, NDUFS7, SIL1,
NALF1, TRIM45, CHADL, MFAP4, SPPL2B, PIGBOS1, CCNJL, RPL27, ZC3H12C, POLR3E, NTHL1, RAB3IL1, PDIA6, SCN1A, UBE2T, FAM120A, RAI14, WEE1, CD274, PSENEN, GEMIN4, DNASE1, CCDC62, EIF4H, SH3D19,
DIS3L2, CNTN1, MARCHF6, TTC13, SLC25A28, PRELID1, CNTN2, ENTPD6, PARM1, COQ10B, ZNF37A, TRAJ28, BCKDK, SETBP1, TPP1, LTAP1, ANK2, COX6A1, PRKACA, HSD11B1L, CIC, HID1, GEMIN2, RNF31, SFXN3,
SCUBE1, NR1H3, SLC25A16, TSPAN3, CLK2, ADA2, DDX23, EEA1, ABCD3, TGM2, PHF12, RDX, BBS9, SLC25A37, ERCC1, PDK1, AURKA, PDCD10, HECTD1, FARP2, AGBL5, MRPS28, PPFIA3, CENPP, PABPC4,
PWWP3A, DNAAF1, GALNT14, TRAPPC2B, RPL41, VWA1, ZC3H10, MDM2, CASTOR3P, MSANTD2, GOLM1, RPS6, METRNL, SCNM1, ETF1, ZMAT4, LDB1, TENM4, TXNRD2, SON, POLR3G, LRSAM1, EPS15L1, ZNF7, NIPAL3,
FSIP1, AGAP1, BTBD3, C11orf98, ATP5ME, WDFY3, COMTD1, DPH6, GNL1, LTN1, MARK2, KLLN, LRP2BP, ZBED11, NFATC2IP, KBTBD2, ELL, FEM1C, TIPARP, MORC3, KANSL3, LRP5, DPY19L4, CDC16, PSCA,
WDR31, BTBD6, SLC16A7, RCBTB2, TFRC, CD200, ZNF169, CEP250, NRBP1, KCNIP4, DGCR8, SLC9A9, MDH1, AIRIM, CCDC9, ANXA3, ZNF552, FRMD3, ATG101, UTP11, SHPRH, FAM53A, WASHC2A, RPS10, LDHA,
POLR2D, SLC16A10, CDC27, TBC1D8, SWT1, NEFL, CDKN1A, SPOCD1, TRIP13, COXFA4, LHFPL5, DEGS1, MTFR2, KLHL22, ST3GAL2, ERI3, ZNF385D, BACH1, CCDC134, TLX2, RNF139, SOS1, GHRH, ZNF607, CBFB,
RABEPK, TRA2B, PKD1L2, LIMCH1, FAM241B, ASXL2, BSDC1, RUBCN, ETV3, RPL37, MCAT, ENTPD7, PSMG2, MAP3K3, NNMT, EVL, TBCE, GATA3, ZNF775, IFT20, DPYSL3, MTSS1, UQCRC1, NFKBID, CYP2E1,
INTS14, MRPS23, CALR, DYNLT2B, SMURF1, SIRT4, PANK4, MBD4, HNRNPD, SOD1, PIR, BEND4, KRABD3, CATSPERE, TRIM46, BRIX1, GAPVD1, RASIP1, PPP1R9A, SLC35G1, ABCA5, ADAMTSL4, RCN3, PLLP, DDX55,
NQO1, AP3S2, CLDN15, HPF1, INHBA, INVS, GGACT, RGS10, NECAP2, PDE4B, PSTK, RFC2, TTLL3, CIAO1, LMTK1, ADAMTS1, DNPH1, CFAP43, TAMM41, PPP1R12A, PPP1R37, THSD4, INTS9, CLCN2, FA2H,
TEX14, PDZD2, PSMD6, UBALD1, DSE, TXNRD1, MSMO1, PPARGC1B, WDR74, SRM, SMYD5, MCRIP1, UCKL1, MIGA2, CAST, MYT1, HPS6, RPL17, MGP, IZUMO1, ACTR10, NUP54, TBC1D24, ZNF143, MAPRE2,
PLEKHA5, CYB561D1, PRR14, KIZ, MIB2, KITLG, TUFM, ZNF713, ZNF250, H1-10, PLEC, EFCAB6, ZNF280B, NRXN2, TRAPPC1, SRSF12, SRGAP1, RPS6KA4, C1orf52, SHCBP1, PPP1CA, SH3TC1, RPS3, ABHD18, MEF2D,
FCHSD1, LOC645967, NRIP1, PRPF6, LRRC61, VDAC1, RPL38, ASB7, CD320, NDUFS2, HIKESHI, RPL26, RPS6KB2, LMAN1L, SH3BGRL2, ZFP30, FZR1, TOMM40L, FBXL5, CYC1, WRNIP1, MRPL49, PARS2, ADRA2A, PHOX2B,
RMDN3, IAH1, C12orf76, METAP1, IQGAP1, PLCXD2, TOMM40, ATAD1, DBF4, AMT, TMEM132A, EYA1, MAFA, RARG, DCP1A, VEZT, MBTD1, UQCC3, TADA3, GPRC5C, CDC25B, ZNF227, ZNF292, DLG4, ZPLD1,
SOD2, ZMIZ2, MBD5, DCPS, DDC, CHMP4B, DTYMK, KCNMA1, NUDT16L1, NCOA4, NEK8, ZNF837, IL1R1, ZNF280D, PPARD, GRAMD4, RANBP9, CDC40, BPNT1, GRAMD1B, NTN3, PFDN6, ODF2L, MAGEF1, UBC,
IGF2R, MRM1, FBXO42, MICOS13, SLC25A6, RNF34, SUPT5H, ATRAID, HARS2, BCL10, TUT7, PLPBP, DNAJC27, VDAC3, SLTM, TXNDC11, ADGRL1, TMC4, DISP3, PSME4, TRBV7-6, TPK1, HAUS1, EGFR, ZBTB3,
ARF3, MLLT1, ZNF212, USP15, SRSF4, TMEM87B, NTRK1, RNF115, C6orf89, TRAJ3, POLR2M, PGF, AARS1, FAIM, GPX1, INAVA, SEMA4C, MAP2K7, C2orf92, INO80B, TMX4, GTF2A1, PRCC, R3HCC1, GPR162,
SETX, SLK, CEP68, CILK1, SLC51B, RAD1, MRPS33, CPE, TBC1D22A, DHDH, GPR161, VWCE, GZF1, CRLF1, ZNF829, DPYSL5, SF3B4, IGFL4, CALD1, SPG7, C7orf25, RPL3, LIPT1, OSGIN2, CARMIL2,
ASB8, TKT, SH2B2, CHKA, SLC12A6, TAMALIN, TOMM22, FBXO3, KRABD5, APLF, ZFP36L2, NEUROG2, LAMTOR1, NLRP1, STOX1, LOXL1, CACNA2D1, FOXJ3, ECI1, NOP58, EPOR, LOC102724159, BBC3, QTMAN, ARL6IP1,
USP42, TSNAX, TMEM151A, ALG12, HAUS7, IL40, HSPB1, DNAJB4, MPI, PIP4K2B, SF3B6, NRAS, RPLP0, CMBL, SH2D3C, LDLRAD3, RAD52, RAB24, MICAL1, LARGE1, NXF1, MED14, POU3F1, ZIK1, SRA1,
FEM1A, PCNX1, SH3PXD2B, COQ8A, PKN2, CLN5, CACNG2, ERF, SLC6A2, GPR37L1, NKD1, METAP2, PEX5L, BEND3, MB, IGFN1, GADD45G, HES6, ATG16L2, DDB2, ENTPD8, NSD2, OPRL1, EXOC3, TIGD1,
PRIMA1, CLK3, UBAP2, GSR, MAP1LC3B2, MIA3, CFAP20, TOMM34, RBBP5, ABHD5, TMEM39A, NDUFAF4, PES1, QPRT, NPM1, GNG3, NUDT4, PCBP2, RABL2B, WDR90, PMM2, MCM9, CAMK2A, MEIS1, ARL14EP,
DTD1, GLT8D1, ZNF677, NOP2, DRAM2, OSBP2, PTP4A2, ZNF354A, TRIM29, ISG20L2, SMIM14, COMMD2, NACA, TRIM26, SDAD1, WDR87, SNX24, ZFPM2, RIMKLB, SNRNP40, TRIM52, VPS51, SLC39A7, NXN, ITGA7,
PSMD4, CT62, LRRC42, ALDH2, GMPR2, UBE2M, SCAF11, SUCO, INSM2, POLA1, RAB8A, ZNF773, SH3BP1, SUPT16H, SEMA6A, TMEM222, KDM1A, LZTFL1, KCTD16, ARHGEF16, HSPBP1, PLEKHB1, REL, MFN2, KCNN3,
PSMA1, FBLL1, CLPB, SEC22C, MAB21L3, DLGAP3, KIFC1, LSM6, PLD5, TBC1D9, LACTB2, CTSB, RMND5B, BCAP31, BBX, VSIR, PCOLCE, SLC25A19, RPL5, MRPL12, DHDDS, TMBIM6, WDR93, TRNAU1AP, USP21,
GLI2, EIF3L, NCEH1, DBH, TPCN1, WDR1, MKNK1, ACAT2, CAPN10, TRAJ14, CDKL2, TGFB1, DHX30, PPP2R5B, CFAP20DC, SRSF9, GRHPR, ZNF575, ST13, ST6GALNAC4, DENND1A, CD163L1, SNX29, POU2F2, MVP,
DHRS13, RNF121, GPRC5A, IRGQ, ZNF569, LAMA3, PGPEP1, GIT2, NUP155, RNF167, SLC52A2, MTCL2, BCCIP, MRPS14, JAK1, ZSWIM7, CYP26B1, ALMS1, IRS2, WASF2, SIPA1, MIOX, DVL3, RAB11FIP4, SBDS,
BOLA3, MYO9B, NUDT16, PBK, FGF19, XPOT, C17orf67, RBL2, NDUFAF6, VAT1L, SNRPD1, CLASP2, ZNHIT6, SYT2, CCPG1, LRRC28, PSMB9, SCRT2, BMPR1A, TBPL1, NDE1, ESRRB, EGLN2, RHOBTB1, TEX2,
CNIH2, WHR1, SANBR, KAT8, DNAJC14, MAP3K2, TRAK1, RAB29, SGSM2, MRPL14, SAMD15, SNAP25, TOPBP1, VRK1, NOXA1, AK1, C2CD5, SLC66A1, ZNF140, GALT, TP53BP2, GPBAR1, TUBA4A, NT5DC2, NPHP3
